Organism: Homo sapiens
Source: Enrichr library GO Biological Process 2026
Set type: genes annotated to a Gene Ontology biological process
Resource: http://www.geneontology.org/

Genes (40):
- PI4KB (phosphatidylinositol 4-kinase beta)
- PITPNC1 (phosphatidylinositol transfer protein cytoplasmic 1)
- UVRAG (UV radiation resistance associated)
- ATG14 (autophagy related 14)
- PIP5K1A (phosphatidylinositol-4-phosphate 5-kinase type 1 alpha)
- TTC7A (tetratricopeptide repeat domain 7A)
- PIP4K2A (phosphatidylinositol-5-phosphate 4-kinase type 2 alpha)
- ITPKB (inositol-trisphosphate 3-kinase B)
- PI4KA (phosphatidylinositol 4-kinase alpha)
- PIK3CD (phosphatidylinositol-4,5-bisphosphate 3-kinase catalytic subunit delta)
- PI4K2A (phosphatidylinositol 4-kinase type 2 alpha)
- PIK3C2G (phosphatidylinositol-4-phosphate 3-kinase catalytic subunit type 2 gamma)
- PIK3R4 (phosphoinositide-3-kinase regulatory subunit 4)
- TTC7B (tetratricopeptide repeat domain 7B)
- PIP5K1B (phosphatidylinositol-4-phosphate 5-kinase type 1 beta)
- HYCC1 (hyccin PI4KA lipid kinase complex subunit 1)
- PIK3CA (phosphatidylinositol-4,5-bisphosphate 3-kinase catalytic subunit alpha)
- EFR3A (EFR3 homolog A)
- PIP4K2C (phosphatidylinositol-5-phosphate 4-kinase type 2 gamma)
- PITPNM2 (phosphatidylinositol transfer protein membrane associated 2)
- PIP5KL1 (phosphatidylinositol-4-phosphate 5-kinase like 1)
- PIK3C3 (phosphatidylinositol 3-kinase catalytic subunit type 3)
- EFR3B (EFR3 homolog B)
- PIK3C2A (phosphatidylinositol-4-phosphate 3-kinase catalytic subunit type 2 alpha)
- IP6K3 (inositol hexakisphosphate kinase 3)
- PIP4K2B (phosphatidylinositol-5-phosphate 4-kinase type 2 beta)
- PIK3R1 (phosphoinositide-3-kinase regulatory subunit 1)
- IP6K2 (inositol hexakisphosphate kinase 2)
- ITPKA (inositol-trisphosphate 3-kinase A)
- PIP5K1C (phosphatidylinositol-4-phosphate 5-kinase type 1 gamma)
- IP6K1 (inositol hexakisphosphate kinase 1)
- PI4K2B (phosphatidylinositol 4-kinase type 2 beta)
- ITPKC (inositol-trisphosphate 3-kinase C)
- BECN1 (beclin 1)
- PIK3CB (phosphatidylinositol-4,5-bisphosphate 3-kinase catalytic subunit beta)
- PIK3C2B (phosphatidylinositol-4-phosphate 3-kinase catalytic subunit type 2 beta)
- PIK3CG (phosphatidylinositol-4,5-bisphosphate 3-kinase catalytic subunit gamma)
- SMG1 (SMG1 nonsense mediated mRNA decay associated PI3K related kinase)
- HYCC2 (hyccin PI4KA lipid kinase complex subunit 2)
- TMEM150A (transmembrane protein 150A)

Set: Phosphatidylinositol Phosphate Biosynthetic Process (GO:0046854)
